Set: PMC9338292-41467 2022 32098 MOESM10 ESM.xlsx-1-hr TPA Up-Table S7 Genes Differentially Expressed With 1-Hour TPA Treatment
Species: Homo sapiens
Database: Enrichr library Rummagene signatures
Study: PMC9338292
Set type: gene sets mined from supplementary tables of open-access papers
Resource: https://rummagene.com/

Labelled up (143):
- ADAMTS1 (ADAM metallopeptidase with thrombospondin type 1 motif 1)
- ATF3 (activating transcription factor 3)
- BBC3 (BCL2 binding component 3)
- BCL3 (BCL3 transcription coactivator)
- BDKRB1 (bradykinin receptor B1)
- BHLHE40 (basic helix-loop-helix family member e40)
- BIK (BCL2 interacting killer)
- BIRC3 (baculoviral IAP repeat containing 3)
- BMP2 (bone morphogenetic protein 2)
- BTG1 (BTG anti-proliferation factor 1)
- BTG2 (BTG anti-proliferation factor 2)
- CCL20 (C-C motif chemokine ligand 20)
- CDK5R1 (cyclin dependent kinase 5 regulatory subunit 1)
- CITED2 (Cbp/p300 interacting transactivator with ED-rich tail 2)
- CLCF1 (cardiotrophin like cytokine factor 1)
- CLDN1 (claudin 1)
- CLDN4 (claudin 4)
- CSF2 (colony stimulating factor 2)
- CSF3 (colony stimulating factor 3)
- CSRNP1 (cysteine and serine rich nuclear protein 1)
- CXCL1 (C-X-C motif chemokine ligand 1)
- CXCL2 (C-X-C motif chemokine ligand 2)
- CXCL3 (C-X-C motif chemokine ligand 3)
- CXCL5 (C-X-C motif chemokine ligand 5)
- CXCL6 (C-X-C motif chemokine ligand 6)
- CYP24A1 (cytochrome P450 family 24 subfamily A member 1)
- DLX2 (distal-less homeobox 2)
- DUSP1 (dual specificity phosphatase 1)
- DUSP10 (dual specificity phosphatase 10)
- DUSP8 (dual specificity phosphatase 8)
- EDN1 (endothelin 1)
- EFNA1 (ephrin A1)
- EGR1 (early growth response 1)
- EGR2 (early growth response 2)
- EGR3 (early growth response 3)
- ELF3 (E74 like ETS transcription factor 3)
- ESM1 (endothelial cell specific molecule 1)
- ETS2 (ETS proto-oncogene 2, transcription factor)
- FGF5 (fibroblast growth factor 5)
- FOS (Fos proto-oncogene, AP-1 transcription factor subunit)
- FOSB (FosB proto-oncogene, AP-1 transcription factor subunit)
- FZD8 (frizzled class receptor 8)
- G0S2 (G0/G1 switch 2)
- GADD45A (growth arrest and DNA damage inducible alpha)
- GDF15 (growth differentiation factor 15)
- GDNF (glial cell derived neurotrophic factor)
- GEM (GTP binding protein overexpressed in skeletal muscle)
- GKAP1 (G kinase anchoring protein 1)
- GPRC5A (G protein-coupled receptor class C group 5 member A)
- GRB7 (growth factor receptor bound protein 7)
- HBEGF (heparin binding EGF like growth factor)
- HCAR2 (hydroxycarboxylic acid receptor 2)
- HCAR3 (hydroxycarboxylic acid receptor 3)
- HES1 (hes family bHLH transcription factor 1)
- HS3ST1 (heparan sulfate-glucosamine 3-sulfotransferase 1)
- IER3 (immediate early response 3)
- IL12A (interleukin 12A)
- IL1A (interleukin 1 alpha)
- IL1B (interleukin 1 beta)
- IL1RN (interleukin 1 receptor antagonist)
- IL20 (interleukin 20)
- IL24 (interleukin 24)
- IL33R (interleukin 33 receptor)
- IL36G (interleukin 36 gamma)
- INHBA (inhibin subunit beta A)
- IRF1 (interferon regulatory factor 1)
- IRF6 (interferon regulatory factor 6)
- ITPKC (inositol-trisphosphate 3-kinase C)
- JUN (Jun proto-oncogene, AP-1 transcription factor subunit)
- JUNB (JunB proto-oncogene, AP-1 transcription factor subunit)
- KBTBD7 (kelch repeat and BTB domain containing 7)
- KLF3 (KLF transcription factor 3)
- KLF4 (KLF transcription factor 4)
- KLF5 (KLF transcription factor 5)
- KLF6 (KLF transcription factor 6)
- KLF9 (KLF transcription factor 9)
- LIF (LIF interleukin 6 family cytokine)
- MAFF (MAF bZIP transcription factor F)
- MAP3K8 (mitogen-activated protein kinase kinase kinase 8)
- MMP10 (matrix metallopeptidase 10)
- MYCN (MYCN proto-oncogene, bHLH transcription factor)
- NCOA7 (nuclear receptor coactivator 7)
- NEDD9 (neural precursor cell expressed, developmentally down-regulated 9)
- NFKBIA (NFKB inhibitor alpha)
- NFKBIZ (NFKB inhibitor zeta)
- NOCT (nocturnin)
- NR1D1 (nuclear receptor subfamily 1 group D member 1)
- NR4A1 (nuclear receptor subfamily 4 group A member 1)
- NR4A2 (nuclear receptor subfamily 4 group A member 2)
- NR4A3 (nuclear receptor subfamily 4 group A member 3)
- NUAK2 (NUAK family kinase 2)
- OVOL1 (ovo like transcriptional repressor 1)
- PARD6B (par-6 family cell polarity regulator beta)
- PDE4B (phosphodiesterase 4B)
- PIM1 (Pim-1 proto-oncogene, serine/threonine kinase)
- PLAU (plasminogen activator, urokinase)
- PLAUR (plasminogen activator, urokinase receptor)
- PMAIP1 (phorbol-12-myristate-13-acetate-induced protein 1)
- PNRC1 (proline rich nuclear receptor coactivator 1)
- POU3F1 (POU class 3 homeobox 1)
- PPP1R15A (protein phosphatase 1 regulatory subunit 15A)
- PRDM1 (PR/SET domain 1)
- PTGS2 (prostaglandin-endoperoxide synthase 2)
- RAP2B (RAP2B, member of RAS oncogene family)
- RASGEF1B (RasGEF domain family member 1B)
- RASSF9 (Ras association domain family member 9)
- RCAN1 (regulator of calcineurin 1)
- RGS16 (regulator of G protein signaling 16)
- RGS2 (regulator of G protein signaling 2)
- RND3 (Rho family GTPase 3)
- SDC4 (syndecan 4)
- SEMA7A (semaphorin 7A (JohnMiltonHagen blood group))
- SERPINB10 (serpin family B member 10)
- SERPINB2 (serpin family B member 2)
- SLC16A6 (solute carrier family 16 member 6)
- SOCS3 (suppressor of cytokine signaling 3)
- SOX4 (SRY-box transcription factor 4)
- SPRR2A (small proline rich protein 2A)
- SPRR2B (small proline rich protein 2B)
- SPRR2D (small proline rich protein 2D)
- SPRR2E (small proline rich protein 2E)
- SPRR2F (small proline rich protein 2F)
- SPRR2G (small proline rich protein 2G)
- SPRY2 (sprouty RTK signaling antagonist 2)
- STYK1 (STY kinase 1)
- TACSTD2 (tumor associated calcium signal transducer 2)
- TBX3 (T-box transcription factor 3)
- TFPI2 (tissue factor pathway inhibitor 2)
- TGIF1 (TGFB induced factor homeobox 1)
- TICAM1 (TIR domain containing adaptor molecule 1)
- TM4SF1 (transmembrane 4 L six family member 1)
- TMCC3 (transmembrane and coiled-coil domain family 3)
- TMEM106A (transmembrane protein 106A)
- TMEM88 (transmembrane protein 88)
- TNFAIP3 (TNF alpha induced protein 3)
- TNFAIP8 (TNF alpha induced protein 8)
- TRIB1 (tribbles pseudokinase 1)
- TRIM17 (tripartite motif containing 17)
- TRPV3 (transient receptor potential cation channel subfamily V member 3)
- ZC3H12A (zinc finger CCCH-type containing 12A)
- ZFP36 (ZFP36 zinc finger CCCH-type)
- ZFP42 (ZFP42 zinc finger protein)
- ZNF750 (zinc finger protein 750)
